# asthma

Organism: Drosophila melanogaster
Source: Alliance of Genome Resources disease annotations
Evidence codes: IEA electronic annotation

A bronchial disease that is characterized by chronic inflammation and narrowing of the airways, which is caused by a combination of environmental and genetic factors. The disease has symptom recurring periods of wheezing (a whistling sound while breathing), has symptom chest tightness, has symptom shortness of breath, has symptom mucus production and has symptom coughing.

Associated genes (180):
- Hml: implicated via orthology, IEA based on MUC2 (Hsa) | marker via orthology, IEA based on MUC5AC (Hsa), MUC5B (Hsa), Muc5ac (Rno)
- shn: implicated via orthology, IEA based on HIVEP2 (Hsa)
- CG34355: implicated via orthology, IEA based on THBD (Hsa)
- Cht9: implicated via orthology, IEA based on CHI3L1 (Hsa); IEA based on CHI3L1 (Hsa), CHIA (Hsa)
- CG10602: marker via orthology, IEA based on LTA4H (Hsa), Lta4h (Rno)
- lectin-24A: marker via orthology, IEA based on CD209 (Hsa), SFTPD (Hsa) | implicated via orthology, IEA based on SFTPD (Hsa)
- Nos (Nitric oxide synthase): marker via orthology, IEA based on NOS2 (Hsa), Nos2 (Rno) | implicated via orthology, IEA based on NOS1 (Hsa), NOS2 (Hsa), NOS3 (Hsa), Nos2 (Rno); IEA based on NOS2 (Hsa); IEA based on NOS1 (Hsa), NOS2 (Hsa), NOS3 (Hsa)
- GstS1 (Glutathione S transferase S1): marker via orthology, IEA based on HPGDS (Hsa)
- ChAT: marker via orthology, IEA based on Chat (Rno)
- cnc (cap-n-collar): marker via orthology, IEA based on NFE2L2 (Hsa)
- Dh44-R1 (Diuretic hormone 44 receptor 1): implicated via orthology, IEA based on CRHR1 (Hsa), CRHR2 (Hsa)
- CG17752 (uncharacterized protein): marker via orthology, IEA based on Slc22a1 (Rno)
- nAChRalpha2: implicated via orthology, IEA based on CHRNA2 (Hsa)
- ORMDL: implicated via orthology, IEA based on ORM2 (Sce), ORMDL3 (Hsa) | implicated, CEA (P{UAS-ORMDL.K}unspecified) PMID:25979522 | marker via orthology, IEA based on ORMDL3 (Hsa)
- Octbeta2R: implicated via orthology, IEA based on ADRB2 (Hsa); IEA based on ADRB2 (Hsa), HTR4 (Hsa)
- CG7560: implicated via orthology, IEA based on MTHFR (Hsa)
- GstT2: implicated via orthology, IEA based on GSTT1 (Hsa)
- arg (arginase): implicated via orthology, IEA based on ARG2 (Hsa); IEA based on ARG1 (Hsa)
- ex: implicated via orthology, IEA based on FRMD6 (Hsa)
- bbg: implicated via orthology, IEA based on IL16 (Hsa) | marker via orthology, IEA based on IL16 (Hsa)
- Ac13E: implicated via orthology, IEA based on ADCY9 (Hsa)
- grn: marker via orthology, IEA based on GATA3 (Hsa); IEA based on GATA3 (Hsa), Gata3 (Rno)
- GstT4: implicated via orthology, IEA based on GSTT1 (Hsa)
- Rho1: marker via orthology, IEA based on Rhoa (Rno)
- Pxt: marker via orthology, IEA based on MPO (Hsa) | implicated via orthology, IEA based on MPO (Hsa)
- wit: marker via orthology, IEA based on BMPR2 (Hsa)
- Cyp12b2: marker via orthology, IEA based on CYP24A1 (Hsa), CYP27B1 (Hsa) | implicated via orthology, IEA based on CYP27B1 (Hsa)
- CG17751: marker via orthology, IEA based on Slc22a1 (Rno)
- Rep: implicated via orthology, IEA based on CHML (Hsa)
- Idgf6: implicated via orthology, IEA based on CHI3L1 (Hsa)
- CARPB: implicated via orthology, IEA based on CA10 (Hsa)
- Pxd (Peroxidase): marker via orthology, IEA based on EPX (Hsa)
- CG32354: implicated via orthology, IEA based on SPINK5 (Hsa)
- Acer: implicated via orthology, IEA based on ACE (Hsa)
- Cht8 (Chitinase 8): marker via orthology, IEA based on CHIA (Hsa) | implicated via orthology, IEA based on CHIA (Hsa), CHIT1 (Hsa)
- Cyp12a5: implicated via orthology, IEA based on CYP27B1 (Hsa) | marker via orthology, IEA based on CYP24A1 (Hsa), CYP27B1 (Hsa)
- Hr96 (Hormone receptor-like in 96): implicated via orthology, IEA based on VDR (Hsa)
- Jheh2: implicated via orthology, IEA based on EPHX1 (Hsa)
- loh: implicated via orthology, IEA based on THSD4 (Hsa)
- knk: implicated via orthology, IEA based on THBD (Hsa)
- Dop1R2: implicated via orthology, IEA based on ADRA1B (Hsa)
- Pvr: marker via orthology, IEA based on KDR (Hsa)
- CG6126 (uncharacterized protein): marker via orthology, IEA based on Slc22a1 (Rno)
- RunxB: implicated via orthology, IEA based on Runx3 (Mmu)
- CARPA: implicated via orthology, IEA based on CA10 (Hsa)
- Cat: marker via orthology, IEA based on CAT (Hsa) | implicated via orthology, IEA based on CAT (Hsa)
- HDAC1: marker via orthology, IEA based on HDAC2 (Hsa)
- Elp1: implicated via orthology, IEA based on ELP1 (Hsa)
- Toll-4 (Toll-4): implicated via orthology, IEA based on TLR10 (Hsa)
- Cyp303a1: marker via orthology, IEA based on CYP2E1 (Hsa)
- Idgf4: implicated via orthology, IEA based on CHI3L1 (Hsa)
- Cht10: marker via orthology, IEA based on CHI3L1 (Hsa) | implicated via orthology, IEA based on CHI3L1 (Hsa); IEA based on CHI3L1 (Hsa), CHIT1 (Hsa)
- Hdc: implicated via orthology, IEA based on HDC (Hsa)
- GstO1: implicated via orthology, IEA based on GSTO2 (Hsa)
- CG8654: marker via orthology, IEA based on Slc22a1 (Rno)
- Muc11A: marker via orthology, IEA based on MUC1 (Hsa)
- nAChRalpha4: implicated via orthology, IEA based on CHRNA2 (Hsa)
- Cyp12d1-d: marker via orthology, IEA based on CYP24A1 (Hsa), CYP27B1 (Hsa) | implicated via orthology, IEA based on CYP27B1 (Hsa)
- Jheh3 (Juvenile hormone epoxide hydrolase 3): implicated via orthology, IEA based on EPHX1 (Hsa)
- Cyp49a1: marker via orthology, IEA based on CYP24A1 (Hsa), CYP27B1 (Hsa) | implicated via orthology, IEA based on CYP27B1 (Hsa)
- Cyp12d1-p: marker via orthology, IEA based on CYP24A1 (Hsa), CYP27B1 (Hsa) | implicated via orthology, IEA based on CYP27B1 (Hsa)
- CG14855: marker via orthology, IEA based on Slc22a1 (Rno)
- Spn43Ab: implicated via orthology, IEA based on SERPINE2 (Hsa)
- CG7084: marker via orthology, IEA based on Slc22a1 (Rno)
- ltl: marker via orthology, IEA based on LRRC32 (Hsa)
- phtm: marker via orthology, IEA based on CYP2E1 (Hsa)
- cd: implicated via orthology, IEA based on MPO (Hsa) | marker via orthology, IEA based on MPO (Hsa)
- mys: implicated via orthology, IEA based on ITGB3 (Hsa), Itgb6 (Mmu)
- Idgf1: implicated via orthology, IEA based on CHI3L1 (Hsa)
- lectin-46Cb: marker via orthology, IEA based on CD209 (Hsa)
- Octbeta1R: implicated via orthology, IEA based on HTR4 (Hsa)
- CG6231: marker via orthology, IEA based on Slc22a1 (Rno)
- Cyp12c1: implicated via orthology, IEA based on CYP27B1 (Hsa) | marker via orthology, IEA based on CYP24A1 (Hsa), CYP27B1 (Hsa)
- CarT: marker via orthology, IEA based on Slc22a1 (Rno)
- mAChR-A (muscarinic Acetylcholine Receptor, A-type): marker via orthology, IEA based on CHRM3 (Hsa) | implicated via orthology, IEA based on CHRM1 (Hsa), CHRM2 (Hsa)
- Parp1: implicated via orthology, IEA based on PARP1 (Hsa)
- Art1: marker via orthology, IEA based on Prmt1 (Rno)
- Spn75F: marker via orthology, IEA based on Serpina1 (Rno)
- Art3: marker via orthology, IEA based on Prmt3 (Rno)
- Ance-2: implicated via orthology, IEA based on ACE (Hsa)
- run: implicated via orthology, IEA based on Runx3 (Mmu)
- Cht2: implicated via orthology, IEA based on CHIA (Hsa)
- GstT3: implicated via orthology, IEA based on GSTT1 (Hsa)
- sr: implicated via orthology, IEA based on EGR1 (Hsa)
- Dpp10: implicated via orthology, IEA based on DPP10 (Hsa) | marker via orthology, IEA based on Dpp10 (Rno)
- Sod2: implicated via orthology, IEA based on SOD2 (Hsa)
- CCAP-R: implicated via orthology, IEA based on NPSR1 (Hsa)
- Cht11: implicated via orthology, IEA based on CHIT1 (Hsa)
- Balat: marker via orthology, IEA based on Slc22a1 (Rno)
- CG7497: implicated via orthology, IEA based on PTGDR (Hsa), Ptger3 (Rno); IEA based on PTGDR (Hsa), TBXA2R (Hsa); IEA based on TBXA2R (Hsa)
- TrpA1: marker via orthology, IEA based on Trpa1 (Rno)
- Tl: marker via orthology, IEA based on TLR4 (Hsa) | implicated via orthology, IEA based on TLR2 (Hsa), TLR4 (Hsa); IEA based on TLR1 (Hsa), TLR10 (Hsa), TLR2 (Hsa), TLR4 (Hsa), TLR6 (Hsa)
- Jheh1: implicated via orthology, IEA based on EPHX1 (Hsa)
- Cyp301a1: implicated via orthology, IEA based on CYP27B1 (Hsa) | marker via orthology, IEA based on CYP24A1 (Hsa), CYP27B1 (Hsa)
- Ance-3: implicated via orthology, IEA based on ACE (Hsa)
- GstT1: implicated via orthology, IEA based on GSTT1 (Hsa)
- alpha-Cat: implicated via orthology, IEA based on CTNNA3 (Hsa)
- Octbeta3R: implicated via orthology, IEA based on ADRB2 (Hsa); IEA based on ADRB2 (Hsa), HTR4 (Hsa)
- CG45002 (uncharacterized protein): implicated via orthology, IEA based on DPP10 (Hsa) | marker via orthology, IEA based on Dpp10 (Rno)
- CG42269: marker via orthology, IEA based on Slc22a1 (Rno)
- Spn42Da (Serpin 42Da): implicated via orthology, IEA based on SERPINE2 (Hsa)
- tfc: marker via orthology, IEA based on CD209 (Hsa)
- ChT: marker via orthology, IEA based on Slc5a7 (Rno)
- CatB: implicated via orthology, IEA based on CAT (Hsa) | marker via orthology, IEA based on CAT (Hsa)
- Ance: implicated via orthology, IEA based on ACE (Hsa)
- CG14866: marker via orthology, IEA based on CD209 (Hsa)
- Idgf5: implicated via orthology, IEA based on CHI3L1 (Hsa)
- Klp64D: marker via orthology, IEA based on KIF3A (Hsa) | implicated via orthology, IEA based on KIF3A (Hsa)
- nAChRalpha3: implicated via orthology, IEA based on CHRNA2 (Hsa)
- CtsL3: marker via orthology, IEA based on CTSS (Hsa) | implicated via orthology, IEA based on CTSS (Hsa)
- Cortactin: implicated via orthology, IEA based on CTTN (Hsa)
- dnc: implicated via orthology, IEA based on PDE4D (Hsa)
- CG18659: implicated via orthology, IEA based on DENND1B (Hsa)
- nAChRbeta2: implicated via orthology, IEA based on CHRNA2 (Hsa)
- 5-HT2B: implicated via orthology, IEA based on HTR2C (Hsa)
- Art4: marker via orthology, IEA based on Carm1 (Rno)
- Egfr: marker via orthology, IEA based on Egfr (Rno); IEA based on EGFR (Hsa)
- Src42A: implicated via orthology, IEA based on FYN (Hsa)
- CtsL2: marker via orthology, IEA based on CTSS (Hsa) | implicated via orthology, IEA based on CTSS (Hsa)
- CG15356: implicated via orthology, IEA based on EMSY (Hsa)
- CG10226: marker via orthology, IEA based on ABCB1 (Hsa)
- Idgf2: implicated via orthology, IEA based on CHI3L1 (Hsa)
- Cht4: implicated via orthology, IEA based on CHIA (Hsa)
- Tehao: implicated via orthology, IEA based on TLR2 (Hsa), TLR4 (Hsa); IEA based on TLR1 (Hsa), TLR10 (Hsa), TLR2 (Hsa), TLR4 (Hsa), TLR6 (Hsa) | marker via orthology, IEA based on TLR4 (Hsa)
- Sap-r: marker via orthology, IEA based on SFTPB (Hsa)
- Cht7: implicated via orthology, IEA based on CHI3L1 (Hsa); IEA based on CHI3L1 (Hsa), CHIA (Hsa), CHIT1 (Hsa) | marker via orthology, IEA based on CHI3L1 (Hsa), CHIA (Hsa)
- VAChT: marker via orthology, IEA based on Slc18a3 (Rno)
- Cyp18a1: implicated via orthology, IEA based on CYP2D6 (Hsa), CYP2R1 (Hsa); IEA based on CYP2R1 (Hsa) | marker via orthology, IEA based on CYP2R1 (Hsa)
- CG16727: marker via orthology, IEA based on Slc22a1 (Rno)
- Stat92E: marker via orthology, IEA based on Stat4 (Rno), Stat6 (Rno) | implicated via orthology, IEA based on Stat6 (Rno)
- CG7342: marker via orthology, IEA based on Slc22a1 (Rno)
- se: implicated via orthology, IEA based on GSTO2 (Hsa)
- SerT: implicated via orthology, IEA based on SLC6A4 (Hsa)
- csul (capsuleen): marker via orthology, IEA based on Prmt5 (Rno)
- GstO3: implicated via orthology, IEA based on GSTO2 (Hsa)
- Idgf3: implicated via orthology, IEA based on CHI3L1 (Hsa)
- CG14857: marker via orthology, IEA based on Slc22a1 (Rno)
- Itpr: implicated via orthology, IEA based on Itpr1 (Rno)
- Cyp12a4: implicated via orthology, IEA based on CYP27B1 (Hsa) | marker via orthology, IEA based on CYP24A1 (Hsa), CYP27B1 (Hsa)
- Mdr65: marker via orthology, IEA based on ABCB1 (Hsa)
- pll: implicated via orthology, IEA based on IRAK3 (Hsa); IEA based on IRAK1 (Hsa), IRAK4 (Hsa)
- RunxA: implicated via orthology, IEA based on Runx3 (Mmu)
- CG5592: marker via orthology, IEA based on Slc22a1 (Rno)
- conv: implicated via orthology, IEA based on TLR7 (Hsa), TLR8 (Hsa)
- Orct: marker via orthology, IEA based on Slc22a1 (Rno)
- CG10211: implicated via orthology, IEA based on MPO (Hsa); IEA based on EPX (Hsa) | marker via orthology, IEA based on EPX (Hsa); IEA based on EPX (Hsa), MPO (Hsa)
- tkv: marker via orthology, IEA based on BMPR1B (Hsa)
- Muc12Ea: marker via orthology, IEA based on MUC1 (Hsa)
- Mdr49: marker via orthology, IEA based on ABCB1 (Hsa)
- GstO2: implicated via orthology, IEA based on GSTO2 (Hsa)
- Acsl: implicated via orthology, IEA based on ACSL3 (Hsa)
- dod (dodo): implicated via orthology, IEA based on Pin1 (Rno)
- shg: implicated via orthology, IEA based on PCDH1 (Hsa) | marker via orthology, IEA based on PCDH1 (Hsa)
- TkR99D: implicated via orthology, IEA based on TACR2 (Hsa) | marker via orthology, IEA based on TACR1 (Hsa), Tacr1 (Rno)
- TkR86C: implicated via orthology, IEA based on TACR2 (Hsa)
- CG14856: marker via orthology, IEA based on Slc22a1 (Rno)
- Dh44-R2: implicated via orthology, IEA based on CRHR1 (Hsa), CRHR2 (Hsa)
- Spn28Dc: implicated via orthology, IEA based on SERPINE1 (Hsa) | marker via orthology, IEA based on Serpine1 (Rno); IEA based on SERPINE1 (Hsa)
- nAChRalpha1: implicated via orthology, IEA based on CHRNA2 (Hsa)
- Ance-5: implicated via orthology, IEA based on ACE (Hsa)
- Cmtr1: marker via orthology, IEA based on CMTR1 (Hsa)
- ema: marker via orthology, IEA based on CLEC16A (Hsa)
- Fili (Fish-lips): marker via orthology, IEA based on LRRC32 (Hsa)
- Cyp12e1: implicated via orthology, IEA based on CYP27B1 (Hsa) | marker via orthology, IEA based on CYP24A1 (Hsa), CYP27B1 (Hsa)
- Hmgcr: implicated via orthology, IEA based on HMGCR (Hsa)
- Cht5: implicated via orthology, IEA based on CHIA (Hsa)
- nAChRbeta1: implicated via orthology, IEA based on CHRNA2 (Hsa)
- CG13950: implicated via orthology, IEA based on LGALS3 (Hsa)
- Ho: marker via orthology, IEA based on HMOX1 (Hsa)
- CG10486: marker via orthology, IEA based on Slc22a1 (Rno)
- AdoR: implicated via orthology, IEA based on ADORA1 (Hsa), ADORA2A (Hsa) | marker via orthology, IEA based on ADORA1 (Hsa)
- Ance-4: implicated via orthology, IEA based on ACE (Hsa)
- Fdh: implicated via orthology, IEA based on ADH5 (Hsa) | marker via orthology, IEA based on ADH5 (Hsa)
- Toll-9: implicated via orthology, IEA based on TLR1 (Hsa), TLR10 (Hsa), TLR2 (Hsa), TLR6 (Hsa); IEA based on TLR2 (Hsa), TLR3 (Hsa); IEA based on TLR2 (Hsa) | marker via orthology, IEA based on TLR3 (Hsa)
- cysu: implicated via orthology, IEA based on MPO (Hsa) | marker via orthology, IEA based on MPO (Hsa)
- Orct2: marker via orthology, IEA based on Slc22a1 (Rno)
- lectin-21Cb: marker via orthology, IEA based on Sftpd (Rno)
- Mdr50: marker via orthology, IEA based on ABCB1 (Hsa)
- Pvf1: implicated via orthology, IEA based on Pdgfb (Rno)
- Meltrin (meltrin): marker via orthology, IEA based on ADAM33 (Hsa); IEA based on ADAM8 (Hsa) | implicated via orthology, IEA based on ADAM33 (Hsa); IEA based on ADAM33 (Hsa), Adam33 (Mmu)

Further genes annotated to more specific terms (11):
- cact (cactus)
- CG7768 (uncharacterized protein)
- CG9799 (uncharacterized protein)
- Cyp1 (Cyclophilin 1)
- H2.0 (Homeodomain protein 2.0)
- Hr3 (Hormone receptor 3)
- Hsc70-1 (Heat shock protein 70 cognate 1)
- nan (nanchung)
- PGAP3 (Post-GPI attachment to proteins 3)
- Sema2a (Semaphorin 2a)
- Stip1 (Stress induced phosphoprotein 1)

Identifier: DOID:2841
Synonyms: AS1; asthmas; bronchial asthma
Parent terms: is a respiratory allergy; is a bronchial disease; is a obstructive lung disease
Child terms with annotated genes: chronic asthma (44); acute asthma (4)
